# detoxification

Organism: Homo sapiens
Source: Harmonizome dataset GeneRIF Biological Term Annotations
Set type: biological term
Association: gene-biological term associations from literature-supported statements describing functions of genes
Measurement: association by literature curation

Any process that reduces or removes the toxicity of a toxic substance. These may include transport of the toxic substance away from sensitive areas and to compartments or complexes whose purpose is sequestration of the toxic substance. (Gene Ontology, GO_0098754)

Genes (62):
ATP7A, MAFK, CD163, UGT1A4, LBP, NAT2, GSTP1, UGT2B17, JDP2, RDH12, ATP2C2, APEX1, CYP1A1, MT3, CYP2A, ZBTB3, UGT1A10, ABCC10, NFE2L2, MT2A, PON1, MT1X, GLO1, ABCC4, GSTA1,
XRCC1, BRCA2, SNCA, CYP2E1, NQO1, ATP7B, SLC11A2, POR, UGT2A1, GSTM1, UGT1A1, ALDH2, TP53, SELENOH, AQP9, UGT1A, EGFR, G6PD, GSTA4, NR1I2, TST, SULT1A3, SOD2, ALDH3A1, LCAT,
IDH1, EPHX1, GSTT1, ALDH1A3, PPARGC1A, SLC6A4, CYP2C19, PI3, HIPK2, CYP3A4, ERBB2, NNT
